Organism: Homo sapiens
Source: Harmonizome dataset HPO Gene-Disease Associations
Set type: phenotype
Association: gene-phenotype associations by mapping disease genes to disease phenotypes
Measurement: association by data aggregation

Genes (14):
SCNN1A BSND SLC12A1 CLCNKB KCNJ1 CUL3 SLC26A3 FUCA1 WNK4 WNK1 KLHL3 CLCNKA CFTR SCNN1B

Gene list: abnormality of chloride homeostasis
An abnormality of chloride homeostasis or concentration in the body. (Human Phenotype Ontology, HP_0011422)
Link: http://compbio.charite.de/hpoweb/showterm?id=HP:0011422
